Organism: Mus musculus
Source: miEAA, MNDR precursor

microRNAs (1):
mmu-mir-192

microRNA set: Diabetic nephropathies
